Organism: Homo sapiens
Source: Enrichr library Rummagene signatures
Set type: gene sets mined from supplementary tables of open-access papers
Resource: https://rummagene.com/

Labelled down (30):
AFF4 AGAP2 ANK2 ARHGAP32 BMPR2 BPTF CAMK2A CRIM1 DUSP8 EDNRB GABRB1 HELZ KCNC2 KLF5 MAP1B MAP2 MDGA2 NTRK3 PCDH17 PCDH19 RIMS1 SGK1 SLC38A1 SORCS1 SORCS3
TENM4 TMOD2 TNR TOB2 ZFPM2

Gene set: PMC3528467-1471-2202-13-125.nxml--Down-regulated Genes
Study: PMC3528467
